Lepus arcticus: curated Gene Ontology annotations
Source: UniProt-GOA
Evidence codes: ISS sequence or structural similarity

mitochondrial inner membrane (cellular component, GO:0005743)
- MT-CYB (Cytochrome b): located in, ISS
